histone H3K36 demethylase activity
Rattus norvegicus, Gene Ontology annotations

Catalysis of the removal of a methyl group from a modified lysine residue at position 36 of the histone H3 protein. This is a dioxygenase reaction that is dependent on Fe(II) and 2-oxoglutarate.

Identifier: GO:0051864
Synonyms: [histone-H3]-lysine-36 demethylase activity; histone demethylase activity (H3-K36 specific); histone H3-K36 demethylase activity; histone H3-lysine-36 demethylase activity; histone H3-methyl-lysine-36 demethylase activity; histone-lysine (H3-K36) demethylase activity
Parent terms: is a 2-oxoglutarate-dependent dioxygenase activity; is a histone H3 demethylase activity
Child terms with annotated genes: histone H3K36me/H3K36me2 demethylase activity (3); histone H3K36me2/H3K36me3 demethylase activity (1)
Aspect: molecular function
Evidence codes: IBA biological aspect of ancestor; IEA electronic annotation; ISO sequence orthology; ISS sequence or structural similarity

Genes annotated directly (7):
- Kdm4a (lysine demethylase 4A): enables, IBA; ISO
- Kdm4c (lysine demethylase 4C): enables, IBA; ISO
- Kdm8 (lysine demethylase 8): enables, ISS; IBA; ISO
- Phf8 (PHD finger protein 8): enables, ISO
- Riox1 (ribosomal oxygenase 1): enables, IBA; ISO
- Riox2 (ribosomal oxygenase 2): enables, IBA
- Uty (ubiquitously transcribed tetratricopeptide repeat containing, Y-linked): enables, ISO

Genes annotated directly: enables, IEA; ISO (4):
Kdm2a, Kdm7a, Kdm4b, Kdm2b
